# response to hypobaric hypoxia

Organism: Mus musculus
Source: Gene Ontology annotations
Aspect: biological process
Evidence codes: IEA electronic annotation

Any process that results in a change in state or activity of a cell or an organism (in terms of movement, secretion, enzyme production, gene expression, etc.) as a result of a stimulus indicating lowered oxygen tension combined with low atmospheric pressure. Hypoxia is defined as a decline in O2 levels below normoxic levels of 20.8 - 20.95% and hypobaric is defined as atmospheric pressure below 0.74 atm (greater than 2,500 m above sea level).

Genes annotated directly (2):
- Creb1 (cAMP responsive element binding protein 1): involved in, IEA
- Dnm1l (dynamin 1-like): involved in, IEA

Identifier: GO:1990910
Parent terms: is a response to hypoxia
